Organism: Mus musculus
Source: miEAA, GO Annotations indirect mature

microRNAs (6):
mmu-miR-7b-5p mmu-miR-124-3p mmu-miR-425-5p mmu-miR-15a-5p mmu-miR-26a-5p mmu-miR-181a-5p

microRNA set: glycine betaine transport (GO:0031460)
